# 1-phosphatidylinositol-4-phosphate 5-kinase activity

Organism: Macaca mulatta
Source: Gene Ontology annotations
Aspect: molecular function
Evidence codes: IBA biological aspect of ancestor; IEA electronic annotation

Catalysis of the reaction: a 1-phosphatidyl-1D-myo-inositol 4-phosphate + ATP = a 1-phosphatidyl-1D-myo-inositol 4,5-bisphosphate + ADP + H+.

Genes annotated directly (1):
- A0A5F8A3Q1: enables, IBA

Genes annotated directly: enables, IEA (4):
- PIP4K2B (phosphatidylinositol-5-phosphate 4-kinase type 2 beta)
- PIP4K2A (phosphatidylinositol-5-phosphate 4-kinase type 2 alpha)
- PIKFYVE (phosphoinositide kinase, FYVE-type zinc finger containing)
- PIP4K2C (phosphatidylinositol-5-phosphate 4-kinase type 2 gamma)

Genes annotated directly: enables, IBA; IEA (4):
- PIP5K1C (phosphatidylinositol-4-phosphate 5-kinase type 1 gamma)
- PIP5KL1 (phosphatidylinositol-4-phosphate 5-kinase like 1)
- PIP5K1A (phosphatidylinositol-4-phosphate 5-kinase type 1 alpha)
- PIP5K1B (phosphatidylinositol-4-phosphate 5-kinase type 1 beta)

Identifier: GO:0016308
Synonyms: PIP5K
Parent terms: is a phosphatidylinositol kinase activity
